Rnf170
Mus musculus, miEAA, miRTarBase mature

microRNAs (7):
mmu-miR-3100-3p, mmu-miR-206-3p, mmu-miR-1897-5p, mmu-miR-129-5p, mmu-miR-24-3p, mmu-miR-1a-3p, mmu-miR-542-3p
